Organism: Homo sapiens
Source: DISEASES (Jensen lab), knowledge channel; confidence from 1 to 5

Genes annotated directly (3):
- BDNF (brain derived neurotrophic factor): confidence 5, MedlinePlus
- WT1 (WT1 transcription factor): confidence 5, MedlinePlus
- PAX6 (paired box 6): confidence 5, MedlinePlus

Term: WAGR syndrome
A chromosomal deletion syndrome that is a nephroblastoma that results in a rare genetic syndrome in which affected children are predisposed to develop Wilms tumor, Aniridia (absence of the colored part of the eye, the iris), genitourinary anomalies, and mental retardation. The condition results from a deletion on chromosome 11 resulting in the loss of several genes. As such, it is one of the best studied examples of a condition caused by loss of neighbouring (contiguous) genes.
Identifier: DOID:14515
Synonyms: 11p partial monosomy syndrome; Chromosome 11p13 Deletion Syndrome; WAGR; WAGR Complex; WAGR complices; WAGR Contiguous Gene Syndrome
Parent terms: is a intellectual disability; is a aniridia; is a nephroblastoma; is a 46, XY Disorders of Sex Development; is a Chromosome 11p Deletion Syndrome; is a Hereditary Neoplastic Syndromes
